Organism: Mus musculus
Source: NCI-Nature Pathway Interaction Database, Enrichment Map gene sets
Note: members projected from human orthologs

Genes (71):
- Actl6a (actin-like 6A)
- Bax (BCL2-associated X protein)
- Bcat1 (branched chain aminotransferase 1, cytosolic)
- Birc5 (baculoviral IAP repeat-containing 5)
- Bmi1 (Bmi1 proto-oncogene, polycomb ring finger)
- Cad (carbamoyl-phosphate synthetase 2, aspartate transcarbamylase, and dihydroorotase)
- Ccnd2 (cyclin D2)
- Cdc25a (cell division cycle 25A)
- Cdk4 (cyclin dependent kinase 4)
- Crebbp (CREB binding protein)
- Ddx18 (DEAD box helicase 18)
- E2f3 (E2F transcription factor 3)
- Eif2s1 (eukaryotic translation initiation factor 2, subunit 1 alpha)
- Eif4a1 (eukaryotic translation initiation factor 4A1)
- Eif4e (eukaryotic translation initiation factor 4E)
- Eif4g1 (eukaryotic translation initiation factor 4, gamma 1)
- Eno1b (enolase 1B, retrotransposed)
- Ep300 (E1A binding protein p300)
- Fosl1 (fos-like antigen 1)
- Gpam (glycerol-3-phosphate acyltransferase, mitochondrial)
- Hmga1 (high mobility group AT-hook 1)
- Hsp90aa1 (heat shock protein 90, alpha (cytosolic), class A member 1)
- Hspa4 (heat shock protein family A (Hsp70) member 4)
- Hspd1 (heat shock protein 1 (chaperonin))
- Huwe1 (HECT, UBA and WWE domain containing 1)
- Id2 (inhibitor of DNA binding 2)
- Ireb2 (iron responsive element binding protein 2)
- Kat2a (K(lysine) acetyltransferase 2A)
- Kat5 (K(lysine) acetyltransferase 5)
- Ldha (lactate dehydrogenase A)
- Lin28b (lin-28 homolog B)
- Max (Max protein)
- Mmp9 (matrix metallopeptidase 9)
- Mta1 (metastasis associated 1)
- Mtdh (metadherin)
- Myc (Myc proto-oncogene, bHLH transcription factor)
- Myct1 (myc target 1)
- Nbn (nibrin)
- Ndufaf2 (NADH:ubiquinone oxidoreductase complex assembly factor 2)
- Nme1 (NME/NM23 nucleoside diphosphate kinase 1)
- Nme2 (NME/NM23 nucleoside diphosphate kinase 2)
- Npm1 (nucleophosmin 1)
- Odc1 (ornithine decarboxylase, structural 1)
- Pdcd10 (programmed cell death 10)
- Peg10 (paternally expressed 10)
- Pfkm (phosphofructokinase, muscle)
- Pim1 (Pim1, proto-oncogene, serine/threonine kinase)
- Polr3d (polymerase (RNA) III (DNA directed) polypeptide D)
- Prdx3 (peroxiredoxin 3)
- Rcc1 (regulator of chromosome condensation 1)
- Riox2 (ribosomal oxygenase 2)
- Rpl11 (ribosomal protein L11)
- Ruvbl1 (RuvB-like AAA ATPase 1)
- Ruvbl2 (RuvB-like AAA ATPase 2)
- Serpini1 (serine (or cysteine) peptidase inhibitor, clade I, member 1)
- Shmt1 (serine hydroxymethyltransferase 1 (soluble))
- Slc2a1 (solute carrier family 2 (facilitated glucose transporter), member 1)
- Smad3 (SMAD family member 3)
- Smad4 (SMAD family member 4)
- Snai1 (snail family zinc finger 1)
- Supt3 (SPT3, SAGA and STAGA complex component)
- Supt7l (SPT7-like, STAGA complex gamma subunit)
- Taf12 (TATA-box binding protein associated factor 12)
- Taf4b (TATA-box binding protein associated factor 4b)
- Taf9 (TATA-box binding protein associated factor 9)
- Tert (telomerase reverse transcriptase)
- Tfrc (transferrin receptor)
- Tk1 (thymidine kinase 1)
- Trp53 (transformation related protein 53)
- Trrap (transformation/transcription domain-associated protein)
- Ubtf (upstream binding transcription factor, RNA polymerase I)

Pathway: Validated targets of C-MYC transcriptional activation
